# T cell:Kidney

Organism: Homo sapiens
Source: Enrichr library CellMarker Augmented 2021
Set type: marker genes of a cell type
Resource: http://biocc.hrbmu.edu.cn/CellMarker/

Genes (98):
BIN2 CD2 CD247 CD28 CD3D CD3E CD3G CD40LG CD48 CD5 CD52 CD6 CD8B CD96 CTLA4 CTSW GIMAP1 GIMAP5 GIMAP7 GNLY GPR171 GPR174 GRAP2 GZMA GZMB
GZMH GZMK ICOS IL2RG ITGAL ITK JAML KLRB1 LCK LTB NKG7 P2RY10 PRF1 PTPRC PYHIN1 SCML4 SH2D1A SIRPG SIT1 SLA2 SLAMF1 SLAMF6 TBX21 THEMIS TIGIT
TNFSF8 TRAC TRAF3IP3 TRAT1 TRAV12-1 TRAV12-2 TRAV12-3 TRAV13-1 TRAV13-2 TRAV14DV4 TRAV17 TRAV19 TRAV2 TRAV21 TRAV26-1 TRAV29DV5 TRAV4 TRAV8-2 TRAV8-3 TRAV8-4 TRAV8-6 TRAV9-2 TRBC1 TRBC2 TRBV10-3
TRBV18 TRBV19 TRBV2 TRBV20-1 TRBV27 TRBV29-1 TRBV3-1 TRBV4-1 TRBV5-1 TRBV5-4 TRBV5-6 TRBV6-1 TRBV6-2 TRBV6-5 TRBV7-2 TRBV7-8 TRBV7-9 TRBV9 TRGC2 TRGV10 UBASH3A ZAP70 ZNF831
